Organism: Homo sapiens
Source: miEAA, GO Annotations indirect mature

microRNAs (482):
hsa-let-7b-5p, hsa-miR-1-3p, hsa-miR-100-5p, hsa-miR-101-3p, hsa-miR-101-5p, hsa-miR-105-5p, hsa-miR-106a-5p, hsa-miR-106b-5p, hsa-miR-10a-5p, hsa-miR-10b-5p, hsa-miR-122-5p, hsa-miR-1224-3p, hsa-miR-1227-3p, hsa-miR-1228-3p, hsa-miR-1229-5p, hsa-miR-122b-3p, hsa-miR-1234-3p, hsa-miR-124-3p, hsa-miR-1245b-3p, hsa-miR-1249-5p, hsa-miR-1253, hsa-miR-125a-3p, hsa-miR-125a-5p, hsa-miR-125b-5p, hsa-miR-126-3p,
hsa-miR-1260a, hsa-miR-1260b, hsa-miR-1263, hsa-miR-127-3p, hsa-miR-1270, hsa-miR-1272, hsa-miR-1273h-5p, hsa-miR-1275, hsa-miR-1277-5p, hsa-miR-1283, hsa-miR-1287-5p, hsa-miR-1303, hsa-miR-1306-5p, hsa-miR-130a-3p, hsa-miR-130b-3p, hsa-miR-1343-3p, hsa-miR-141-5p, hsa-miR-142-3p, hsa-miR-143-5p, hsa-miR-145-5p, hsa-miR-1468-3p, hsa-miR-1468-5p, hsa-miR-148b-3p, hsa-miR-149-3p, hsa-miR-149-5p,
hsa-miR-150-3p, hsa-miR-150-5p, hsa-miR-1539, hsa-miR-155-5p, hsa-miR-15a-5p, hsa-miR-15b-5p, hsa-miR-16-5p, hsa-miR-17-5p, hsa-miR-181a-5p, hsa-miR-181b-5p, hsa-miR-1827, hsa-miR-186-3p, hsa-miR-186-5p, hsa-miR-188-3p, hsa-miR-188-5p, hsa-miR-1908-5p, hsa-miR-190a-3p, hsa-miR-191-3p, hsa-miR-1910-3p, hsa-miR-1914-3p, hsa-miR-192-5p, hsa-miR-193b-3p, hsa-miR-196b-5p, hsa-miR-197-5p, hsa-miR-1976,
hsa-miR-199a-5p, hsa-miR-19a-3p, hsa-miR-19b-3p, hsa-miR-203a-3p, hsa-miR-20a-3p, hsa-miR-20a-5p, hsa-miR-20b-5p, hsa-miR-21-3p, hsa-miR-21-5p, hsa-miR-210-3p, hsa-miR-2114-3p, hsa-miR-2114-5p, hsa-miR-212-5p, hsa-miR-215-5p, hsa-miR-216b-3p, hsa-miR-217-5p, hsa-miR-218-5p, hsa-miR-222-3p, hsa-miR-23a-5p, hsa-miR-23b-5p, hsa-miR-24-3p, hsa-miR-2467-3p, hsa-miR-25-3p, hsa-miR-25-5p, hsa-miR-2681-5p,
hsa-miR-26a-5p, hsa-miR-26b-5p, hsa-miR-27a-3p, hsa-miR-27a-5p, hsa-miR-296-3p, hsa-miR-298, hsa-miR-29b-3p, hsa-miR-301a-3p, hsa-miR-301b-3p, hsa-miR-302a-3p, hsa-miR-302b-3p, hsa-miR-302c-3p, hsa-miR-302d-3p, hsa-miR-302e, hsa-miR-3065-5p, hsa-miR-3074-3p, hsa-miR-3074-5p, hsa-miR-30a-5p, hsa-miR-30b-3p, hsa-miR-30b-5p, hsa-miR-30c-1-3p, hsa-miR-30c-2-3p, hsa-miR-30c-5p, hsa-miR-30d-5p, hsa-miR-30e-5p,
hsa-miR-3120-3p, hsa-miR-3121-3p, hsa-miR-3122, hsa-miR-3132, hsa-miR-3135b, hsa-miR-3150a-5p, hsa-miR-3150b-5p, hsa-miR-3153, hsa-miR-3155a, hsa-miR-3155b, hsa-miR-3156-3p, hsa-miR-3159, hsa-miR-3160-5p, hsa-miR-3163, hsa-miR-3180-5p, hsa-miR-3182, hsa-miR-3183, hsa-miR-3191-5p, hsa-miR-3192-5p, hsa-miR-3199, hsa-miR-32-5p, hsa-miR-329-3p, hsa-miR-331-3p, hsa-miR-335-5p, hsa-miR-339-5p,
hsa-miR-33a-5p, hsa-miR-340-5p, hsa-miR-342-3p, hsa-miR-346, hsa-miR-34a-5p, hsa-miR-34b-3p, hsa-miR-34c-5p, hsa-miR-3529-3p, hsa-miR-3606-3p, hsa-miR-3609, hsa-miR-361-5p, hsa-miR-3612, hsa-miR-3616-5p, hsa-miR-362-3p, hsa-miR-3620-3p, hsa-miR-3622a-3p, hsa-miR-3622b-3p, hsa-miR-3622b-5p, hsa-miR-363-3p, hsa-miR-3646, hsa-miR-3652, hsa-miR-365a-5p, hsa-miR-365b-5p, hsa-miR-3666, hsa-miR-367-3p,
hsa-miR-3672, hsa-miR-3682-5p, hsa-miR-3686, hsa-miR-3688-3p, hsa-miR-3689a-3p, hsa-miR-3689a-5p, hsa-miR-3689b-3p, hsa-miR-3689b-5p, hsa-miR-3689c, hsa-miR-3689e, hsa-miR-3689f, hsa-miR-370-3p, hsa-miR-371b-5p, hsa-miR-372-3p, hsa-miR-372-5p, hsa-miR-373-3p, hsa-miR-373-5p, hsa-miR-375-3p, hsa-miR-377-5p, hsa-miR-378j, hsa-miR-382-3p, hsa-miR-383-3p, hsa-miR-3913-5p, hsa-miR-3919, hsa-miR-3925-5p,
hsa-miR-3926, hsa-miR-3934-5p, hsa-miR-3941, hsa-miR-409-3p, hsa-miR-410-3p, hsa-miR-421, hsa-miR-425-5p, hsa-miR-4252, hsa-miR-4257, hsa-miR-4269, hsa-miR-4279, hsa-miR-4282, hsa-miR-4284, hsa-miR-4286, hsa-miR-4290, hsa-miR-4295, hsa-miR-4330, hsa-miR-4421, hsa-miR-4430, hsa-miR-4433a-3p, hsa-miR-4434, hsa-miR-4438, hsa-miR-4455, hsa-miR-4493, hsa-miR-4505,
hsa-miR-450a-1-3p, hsa-miR-4510, hsa-miR-4516, hsa-miR-4525, hsa-miR-4530, hsa-miR-4531, hsa-miR-4537, hsa-miR-454-3p, hsa-miR-455-3p, hsa-miR-4635, hsa-miR-4640-5p, hsa-miR-4643, hsa-miR-4645-5p, hsa-miR-4665-5p, hsa-miR-4667-3p, hsa-miR-4668-5p, hsa-miR-4670-3p, hsa-miR-4673, hsa-miR-4679, hsa-miR-4683, hsa-miR-4684-5p, hsa-miR-4690-3p, hsa-miR-4694-3p, hsa-miR-4695-5p, hsa-miR-4698,
hsa-miR-4709-5p, hsa-miR-4714-3p, hsa-miR-4717-5p, hsa-miR-4720-3p, hsa-miR-4722-3p, hsa-miR-4723-3p, hsa-miR-4723-5p, hsa-miR-4724-3p, hsa-miR-4726-5p, hsa-miR-4728-5p, hsa-miR-4729, hsa-miR-4731-5p, hsa-miR-4738-3p, hsa-miR-4740-3p, hsa-miR-4743-5p, hsa-miR-4755-3p, hsa-miR-4756-3p, hsa-miR-4757-5p, hsa-miR-4766-5p, hsa-miR-4768-3p, hsa-miR-4772-3p, hsa-miR-4772-5p, hsa-miR-4775, hsa-miR-4779, hsa-miR-4780,
hsa-miR-4781-5p, hsa-miR-4786-5p, hsa-miR-4789-3p, hsa-miR-4789-5p, hsa-miR-4794, hsa-miR-4795-5p, hsa-miR-4796-3p, hsa-miR-4804-3p, hsa-miR-484, hsa-miR-485-5p, hsa-miR-486-3p, hsa-miR-495-5p, hsa-miR-498-5p, hsa-miR-500a-3p, hsa-miR-500b-3p, hsa-miR-5010-5p, hsa-miR-5011-5p, hsa-miR-503-3p, hsa-miR-503-5p, hsa-miR-504-3p, hsa-miR-5089-5p, hsa-miR-511-3p, hsa-miR-512-3p, hsa-miR-513a-3p, hsa-miR-513c-3p,
hsa-miR-5190, hsa-miR-5194, hsa-miR-5196-3p, hsa-miR-519a-3p, hsa-miR-519b-3p, hsa-miR-519c-3p, hsa-miR-519d-3p, hsa-miR-520a-3p, hsa-miR-520b-3p, hsa-miR-520c-3p, hsa-miR-520d-3p, hsa-miR-520e-3p, hsa-miR-520g-3p, hsa-miR-520h, hsa-miR-526b-3p, hsa-miR-532-5p, hsa-miR-541-5p, hsa-miR-542-5p, hsa-miR-544b, hsa-miR-545-3p, hsa-miR-548a-3p, hsa-miR-548ah-5p, hsa-miR-548aj-5p, hsa-miR-548ar-3p, hsa-miR-548av-3p,
hsa-miR-548aw, hsa-miR-548az-3p, hsa-miR-548b-3p, hsa-miR-548c-3p, hsa-miR-548e-3p, hsa-miR-548f-3p, hsa-miR-548f-5p, hsa-miR-548g-3p, hsa-miR-548g-5p, hsa-miR-548s, hsa-miR-548x-5p, hsa-miR-551b-5p, hsa-miR-552-5p, hsa-miR-5571-5p, hsa-miR-5579-5p, hsa-miR-5580-3p, hsa-miR-5582-3p, hsa-miR-5582-5p, hsa-miR-5583-3p, hsa-miR-5585-3p, hsa-miR-5588-3p, hsa-miR-5589-5p, hsa-miR-5685, hsa-miR-5696, hsa-miR-5698,
hsa-miR-5699-3p, hsa-miR-570-3p, hsa-miR-5703, hsa-miR-571, hsa-miR-573, hsa-miR-574-5p, hsa-miR-576-3p, hsa-miR-5787, hsa-miR-582-5p, hsa-miR-584-5p, hsa-miR-590-3p, hsa-miR-593-3p, hsa-miR-603, hsa-miR-605-3p, hsa-miR-607, hsa-miR-6080, hsa-miR-6083, hsa-miR-6085, hsa-miR-6086, hsa-miR-6090, hsa-miR-6126, hsa-miR-6127, hsa-miR-6129, hsa-miR-6130, hsa-miR-6133,
hsa-miR-615-3p, hsa-miR-615-5p, hsa-miR-616-5p, hsa-miR-619-5p, hsa-miR-620, hsa-miR-623, hsa-miR-625-5p, hsa-miR-631, hsa-miR-637, hsa-miR-642a-3p, hsa-miR-642b-3p, hsa-miR-6499-3p, hsa-miR-650, hsa-miR-6502-3p, hsa-miR-6504-3p, hsa-miR-6505-5p, hsa-miR-6506-5p, hsa-miR-6508-3p, hsa-miR-6511a-5p, hsa-miR-6513-5p, hsa-miR-6516-5p, hsa-miR-652-3p, hsa-miR-655-5p, hsa-miR-658, hsa-miR-661,
hsa-miR-663a, hsa-miR-664a-5p, hsa-miR-665, hsa-miR-6724-5p, hsa-miR-6727-3p, hsa-miR-6732-3p, hsa-miR-6733-5p, hsa-miR-6738-5p, hsa-miR-6739-5p, hsa-miR-6740-5p, hsa-miR-6742-3p, hsa-miR-6744-3p, hsa-miR-6747-3p, hsa-miR-6765-3p, hsa-miR-6769b-3p, hsa-miR-6770-5p, hsa-miR-6771-3p, hsa-miR-6773-3p, hsa-miR-6773-5p, hsa-miR-6777-5p, hsa-miR-6778-3p, hsa-miR-6779-5p, hsa-miR-6780a-5p, hsa-miR-6780b-3p, hsa-miR-6782-3p,
hsa-miR-6783-3p, hsa-miR-6785-5p, hsa-miR-6787-5p, hsa-miR-6788-5p, hsa-miR-6793-3p, hsa-miR-6797-5p, hsa-miR-6799-5p, hsa-miR-6807-3p, hsa-miR-6807-5p, hsa-miR-6813-3p, hsa-miR-6818-3p, hsa-miR-6823-3p, hsa-miR-6825-5p, hsa-miR-6839-5p, hsa-miR-6840-3p, hsa-miR-6849-3p, hsa-miR-6852-5p, hsa-miR-6861-5p, hsa-miR-6864-3p, hsa-miR-6866-3p, hsa-miR-6870-5p, hsa-miR-6871-5p, hsa-miR-6878-3p, hsa-miR-6879-3p, hsa-miR-6883-5p,
hsa-miR-6884-5p, hsa-miR-6889-5p, hsa-miR-6893-3p, hsa-miR-6895-3p, hsa-miR-7-5p, hsa-miR-7106-5p, hsa-miR-7107-5p, hsa-miR-7111-3p, hsa-miR-7111-5p, hsa-miR-7151-3p, hsa-miR-7152-5p, hsa-miR-7162-3p, hsa-miR-764, hsa-miR-765, hsa-miR-766-5p, hsa-miR-769-5p, hsa-miR-7704, hsa-miR-7853-5p, hsa-miR-7977, hsa-miR-8052, hsa-miR-8063, hsa-miR-8066, hsa-miR-8076, hsa-miR-8485, hsa-miR-887-5p,
hsa-miR-888-5p, hsa-miR-92a-3p, hsa-miR-92b-3p, hsa-miR-93-5p, hsa-miR-939-3p, hsa-miR-98-5p, hsa-miR-99b-3p

microRNA set: adaptive immune response (GO:0002250)
